regulation of mesenchymal to epithelial transition involved in metanephros morphogenesis
Rattus norvegicus, Gene Ontology annotations

Any process that modulates the rate, frequency or extent of the transition where a mesenchymal cell establishes apical/basolateral polarity,forms intercellular adhesive junctions, synthesizes basement membrane components and becomes an epithelial cell that will contribute to the shaping of the metanephros.

Identifier: GO:0003339
Parent terms: is a regulation of epithelial cell differentiation involved in kidney development
Regulates: regulates mesenchymal to epithelial transition involved in metanephros morphogenesis
Child terms with annotated genes: negative regulation of mesenchymal to epithelial transition involved in metanephros morphogenesis (3); positive regulation of mesenchymal to epithelial transition involved in metanephros morphogenesis (4)
Aspect: biological process
Evidence codes: ISO sequence orthology

Genes annotated directly (1):
- Wnt9b (Wnt family member 9B): acts upstream of or within, ISO

Further genes annotated to more specific terms (7):
Lif, Pax2, Ctnnb1, Pax8, Cited1, Gdnf, Sall1
